Organism: Homo sapiens
Source: Harmonizome dataset DisGeNET Gene-Disease Associations
Set type: disease
Association: gene-disease associations curated from genetic association studies
Measurement: genetic association by data aggregation from genome-wide association and other genetic association studies

Genes (8):
- AFG2A (AAA ATPase AFG2A)
- CDKL5 (cyclin dependent kinase like 5)
- DYRK1A (dual specificity tyrosine phosphorylation regulated kinase 1A)
- GRIN2A (glutamate ionotropic receptor NMDA type subunit 2A)
- IQSEC2 (IQ motif and Sec7 domain ArfGEF 2)
- LARP7 (La ribonucleoprotein 7, transcriptional regulator)
- MECP2 (methyl-CpG binding protein 2)
- RAI1 (retinoic acid induced 1)

Gene set: Stereotypical Hand Wringing
Link: https://www.disgenet.org/browser/0/1/0/C4023014
